ZNF561 (zinc finger protein 561)
Homo sapiens, ChEA3 tissue library, urinary

Content: genes co-expressed with the factor in samples of this tissue

Co-expressed genes (300):
ZNF440, ZNF846, ZNF321P, ZNF320, TBX3, ZNF552, SDR42E1, TMC7, PSMD10P1, SMG1, CRIPTOP5, ZNF799, ZNF562, SPG11, SIDT1, RP11-507K12.1, ZNF528, ARFGEF3, ZNF587B, REL, SERINC5, DDX18P5, LCOR, RP1-315G1.1, ZNF586,
ACP6, KRR1P1, SLX4IP, PGAP1, DGKH, ZNF626, ZNF708, IPO5P1, USP31, OMG, RP11-420A21.1, NF1, NDUFS5P1, RP11-22B10.3, ZNF551, AGO4, ZNF814, TP63, ZNF776, ZNF439, FER1L4, RP1-95L4.2, DDI2, FNTA, SACK1F,
ATP8B1, RP11-255H23.2, TMEM154, HSD17B2, ZNF808, CYB5R2, SGPL1, ZNF91, IKZF2, ELK4, SRP72P2, SLC68A2P, MR1, ACOXL, ZNF81, ST3GAL5, BTBD16, RPL37P1, DHRS2, RP11-995C19.2, ZNF75BP, ZNF28, AC006461.2, BMP2KL, ZMYM2,
ZDHHC20, SPDYE10, ZNF254, ZNF160, WASH5P, AVL9, CCSER1, RP5-1049G16.4, SPDYE16, RP11-474L11.5, CYP4Z2P, ZNF587, NIPAL2, WDR74, ZNF600, NPIPB4, TRIM13, ARID1B, LONP2, RP11-11M20.2, SLC38A2, ZNF700, ZNF264, CTD-2062A1.2, POC1B,
ZNF559, ARHGAP32, ANKMY1, CYP19A1, FRY, SMG1P1, NPEPPS, KARS1P1, RP11-829H16.5, SPDYE8, BNIP3P25, MCTP2, ANKRD50, RNF213, RP1-168P16.3, ZNF558, RP11-332O19.2, RP11-798G7.4, CDC42EP3P1, TC2N, AC002543.2, KRTAP5-7, NADSYN1, RP11-631M21.7, GS1-165B14.2,
ENTPD3, ZNF121, UBN2, TET2, ZNF493, RP11-124L9.1, POLR2J2, ZKSCAN1, ZNF442, ATF7IP2, ZNF33B, ZNF525, IQANK1, BNIP3P8, RP11-354B3.1, ACTR3C, TATDN2P2, MAVS, LIMD1, TSHZ2, BNIP3P42, JMJD7-PLA2G4B, ZNF443, PLEKHH1, ZNF107,
PTK6, RP11-629O1.3, TMEM181, ZNF266, THADA, TIGD1, B4GALNT2, ZNF812P, BNIP3P26, PARP4, CTD-2566J3.2, CYP3A5, PPFIBP2, ADGB, POF1B, RP11-556O9.4, TMEM168, HECTD2, BRWD1P3, RP11-132J14.3, BLCAP, POU5F2, MRTFB, ZNF83, RALGAPA2,
SPATA31G1, ZNF33A, EHF, RP11-8L18.3, CTNND1, SAMD12, APOL4, SLC14A1, ZNF611, RABGAP1L, FSBP, DLEU1, DUOXA1, KATNBL1, ZNF544, CROT, PPP1R11P2, INPP4B, ZNF211, BNIP3P39, NPAS2, LNX2, RP11-665C16.1, SPIN3, GSDMB,
SCAF11, TP53INP1, HAS3, TRERF1, RAD51B, RP11-473O4.1, UGT1A13P, KANSL1, KRTAP5-9, CTD-2331H12.5, GS1-124K5.2, RP11-22C11.1, RP11-351O1.4, FSIP2, ZNF630, VPS13B, IKBKB, ZFP62, AC002366.3, DENND2D, ZNF100, TRAK1, ADNP, ZNF436, ERCC6,
MARK3P1, RPS27P1, ARFGEF1, ICE2, ZFP14, ARL17B, RP11-75A9.3, MAST4, CMYA5, RP11-180P8.4, TANC2, ADAM10, NFAT5, SH3TC2, ZNF514, ZNF33BP1, USP34, FAM110C, SCGB2B3P, GTF2I, SPICE1, MEAK7, GAPDHP42, STK32A, HLA-DQA1,
ERVW-1, SPDYE2, PFN1P2, BRAF, KB-1562D12.3, RP11-793H13.12, TTC6, EMP2, ZNF549, ZNF816, MLH3, ZNF836, RP11-420K10.1, AAK1, ZNF252P, ZNF737, VPS13C, LNPEP, ZNF655, SORL1, PSD4, MARCKSL1P1, VPS8, CXADR, SMG1P3,
DCLRE1C, ZNF433, SPDYE3, NR2C2, RALGAPB, SPIN2A, PADI3, OXR1, ALOX12P2, ZNF429, ZNF682, GRHL2, ZNF486, SYNRG, ZNF292, RP11-420K14.6, TYRO3P, ZNF507, UBAP1L, OGT, AHR, DUOX1, AC009060.1, ZNF623, RPL31P58
